# Dystonia

Organism: Homo sapiens
Source: Comparative Toxicogenomics Database

Marker or mechanism genes (17):
- ACTB (actin beta): PMID 16685646
- ANO3 (anoctamin 3): OMIM 615034
- ATP1A3 (ATPase Na+/K+ transporting subunit alpha 3): PMID 15260953
- CHRNA4 (cholinergic receptor nicotinic alpha 4 subunit): PMID 19404753
- CIZ1 (CDKN1A interacting zinc finger protein 1): PMID 23222958
- COL6A3 (collagen type VI alpha 3 chain): OMIM 616411
- CYP2D6 (cytochrome P450 family 2 subfamily D member 6 (gene/pseudogene)): PMID 16702617
- GCH1 (GTP cyclohydrolase 1): PMID 15389992
- GNAL (G protein subunit alpha L): PMID 23222958
- KMT2B (lysine methyltransferase 2B): PMID 27992417
- PRKRA (protein activator of interferon induced protein kinase EIF2AK2): OMIM 612067
- SCP2 (sterol carrier protein 2): PMID 16685654
- SERAC1 (serine active site containing 1): PMID 22683713
- SLC30A10 (solute carrier family 30 member 10): PMID 22926781
- TH (tyrosine hydroxylase): PMID 15505183
- THAP1 (THAP domain containing 1): PMID 23222958
- TOR1A (torsin family 1 member A): PMID 20227500, 21078339, 23222958

Identifier: MESH:D004421
